# HAND2 (heart and neural crest derivatives expressed 2)

Organism: Homo sapiens
Source: ChEA3 tissue library, innate immunity
Content: genes co-expressed with the factor in samples of this tissue

Co-expressed genes (300):
PCOLCE, MXRA8, CD248, PDGFRA, PAMR1, FBN2, HSPB6, SOD3, SVEP1, TWIST2, LHX8, CCKAR, DPT, PCSK9, SSTR1, PSG1, ASPN, ISLR, PAX9, CYP39A1, FMOD, CPXM2, FGF5, PRRX1, XG,
DCN, F10, LCE2A, HSPB2, CCL11, PDGFRB, PODN, LURAP1L, FST, OR10A6, COL6A6, ABI3BP, KDELR3, PSG9, PTGFR, FOXF2, CAVIN1, THY1, COL16A1, OMD, DDR2, NLRP10, FBLN1, MFAP4, PSG10P,
CREB3L1, PSG5, PCDHGA12, CYS1, ADAM33, FAP, EHD2, PARVA, EFEMP2, SH2D5, COL15A1, ITGA8, VASN, SLIT3, RECK, LAYN, PERP, JCAD, C1R, GALNT5, HSPB2-C11orf52, HSPG2, CPZ, TGFBR3, PRELP,
SERPINE2, GPC3, CLMP, LRRN4CL, IL13RA2, GAS1, FBN1, TBX2, CCDC80, ANGPTL2, F2R, SGCD, SUGCT, DLC1, GPX8, MME, GLT8D2, BGN, EVA1A, BMPER, GREM1, LOXL1, NTN4, HRCT1, F2RL2,
MMP2, THSD4, CTHRC1, OR7E12P, SH3D19, GLIS1, CMKLR2, PSG8, CST1, ITGBL1, PRRX2, GSTM5, GNG11, SH2D4A, SLC1A1, PXDN, CCN1, SCARF2, PCDHGA4, BNC1, PAGE5, MGARP, FAM114A1, PSG7, GALNT16,
CXCL12, FOXL1, MFGE8, RASGRF2, SRPX, RAB3B, PRKG1, KRTAP1-5, RP11-114M1.3, AC004231.7, AOX1, LAMB1, MEOX2, TRAM2, FGF7, ADAMTS12, SYDE1, RAB27B, SLC66A1LP, MYLK, FRMD6, CLGN, ACKR4, COL10A1, CAV1,
PAPPA, HSPB8, COL6A1, CCN4, GPR176, FOXC2, NID2, LUM, SERPINH1, OR10Y1P, AJUBA, FAM86GP, FOXD1, ADAMTS19, CAMK2N1, LAMA4, SCARA3, PCDHGA2, IGF2, MXRA5, ATP8B1, PLA2G3, MKX, FAM162B, ARSJ,
TSPAN8, ADAMTS5, INSRR, LOX, BX842568.1, C1S, MFAP2, LMO7, PDE5A, TGFB1I1, P3H3, BARX1, BMP4, KANK2, COL6A3, MYL9, FNDC1, LPAR1, SLC38A4, HOXA2, OLFML2A, TMEM98, TBX3, MSRB3, COX7A1,
STEAP2, RP5-878I13.2, TAGLN, C1QTNF5, DSEL, KRT8, ARHGAP23, GNG12, SNED1, FKBP10, ARSI, PCDHGA11, KRT18, ADRA1B, RHOD, GDF6, CYBRD1, ACTA2, GATA4, COL12A1, TEAD3, PITX2, ZCCHC24, PRSS23, CDH11,
HOXC8, GPR87, IGFBP4, PGRMC1, KRT19, TMEM200A, ITGB1, CNTN3, HMGA2, PGF, CEACAMP7, SHC1, RSPO1, AC009237.17, AC009238.7, PTGIS, RRAS2, IL6ST, TYRP1, LRRN4, OSMR, CCBE1, RASL12, FBLIM1, NNMT,
CPA4, LAMC1, NKX2-5, FHL2, SEMA5A, DKK1, DSC3, HAPLN1, MRGPRF, GLIS2, PHLDB2, NTF3, DSTN, VEGFC, MAMSTR, SFRP1, LOXL4, FAM180A, PKD2, COPZ2, PEAR1, RSPO3, PTPN14, AXL, ADRA1D,
LRP11, MYL7, CFL2, HOXB9, LMOD1, TEK, KRT7, PTH1R, MYL3, CCN2, NIPAL3, SLC7A4, TPBG, COLEC10, SYNC, CLDN11, LGR5, FOXC1, LRIG3, FSTL1, PTGER1, TRABD2B, TNFRSF11B, NPPB, TNS2
